Organism: Homo sapiens
Source: Enrichr library Rummagene signatures
Set type: gene sets mined from supplementary tables of open-access papers
Resource: https://rummagene.com/

Labelled up (34):
- TWIST1 (twist family bHLH transcription factor 1)
- KLF9 (KLF transcription factor 9)
- PSMC2 (proteasome 26S subunit, ATPase 2)
- LGALS9C (galectin 9C)
- PRKD1 (protein kinase D1)
- STK40 (serine/threonine kinase 40)
- TCEAL1 (transcription elongation factor A like 1)
- SSBP3 (single stranded DNA binding protein 3)
- LGALS9B (galectin 9B)
- POU2F3 (POU class 2 homeobox 3)
- SOX12 (SRY-box transcription factor 12)
- YBX1 (Y-box binding protein 1)
- OSR2 (odd-skipped related transciption factor 2)
- SLC38A3 (solute carrier family 38 member 3)
- PIK3R2 (phosphoinositide-3-kinase regulatory subunit 2)
- SRF (serum response factor)
- TXN (thioredoxin)
- PTGIS (prostaglandin I2 synthase)
- USP2 (ubiquitin specific peptidase 2)
- PRKACA (protein kinase cAMP-activated catalytic subunit alpha)
- PF4 (platelet factor 4)
- HSPA5 (heat shock protein family A (Hsp70) member 5)
- RFX8 (regulatory factor X8)
- SNAI2 (snail family transcriptional repressor 2)
- LGALS9 (galectin 9)
- TAF9 (TATA-box binding protein associated factor 9)
- PSMB5 (proteasome 20S subunit beta 5)
- PF4V1 (platelet factor 4 variant 1)
- ZFP36L2 (ZFP36 like 2 zinc finger CCCH-type)
- TRIM6 (tripartite motif containing 6)
- PHF1 (PHD finger protein 1)
- TCF7 (transcription factor 7)
- NUP93 (nucleoporin 93)
- PHB2 (prohibitin 2)

Gene set: PMC6547541-13059 2019 1713 MOESM2 ESM.xlsx-PageRank UP-Unnamed 37
Study: PMC6547541
